Organism: Sus scrofa
Source: Gene Ontology annotations
Aspect: molecular function
Evidence codes: IBA biological aspect of ancestor; ISS sequence or structural similarity

Genes annotated directly (1):
- SLC5A10 (solute carrier family 5 member 10): enables, ISS; IBA

GO term: fructose:sodium symporter activity
Enables the transfer of a solute or solutes from one side of a membrane to the other according to the reaction: D-fructose(out) + Na+(out) = D-fructose(in) + Na+(in).
Identifier: GO:0140930
Parent terms: is a fructose transmembrane transporter activity; is a carbohydrate:monoatomic cation symporter activity; is a solute:sodium symporter activity
